Panel: Mendeliome (part 3 of 24)
Species: Homo sapiens
Database: PanelApp Australia gene panels (green: diagnostic grade; amber: borderline; red: low evidence)
Description: This panel was developed and is maintained by VCGS, and contains genes currently associated with Mendelian gene disorders. This excludes genes listed in the Incidentalome. It is a consensus panel used by RMH.

Genes on the panel, continued:
- FMO4: red, (both monoallelic and biallelic; Neurodevelopmental disorder, MONDO:0700092; FMO4 related)
- TRMT10C: green, (biallelic; Combined oxidative phosphorylation deficiency 30, MIM# 616974) PMID:27132592 PMID:33886802
- ADK (adenosine kinase): green, (biallelic; Hypermethioninemia due to adenosine kinase deficiency, MIM# 614300) PMID:21963049 PMID:17120046
- GYS2: green, (biallelic; Glycogen storage disease 0, liver (MIM#240600)) PMID:32395408 PMID:28245189
- MYO1H: red, (biallelic; Central hypoventilation syndrome, congenital, 2, and autonomic dysfunction, MIM#619482) PMID:28779001
- GPR156: green, (biallelic; Deafness, autosomal recessive 121, MIM# 620551)
- CLDN14: green, (biallelic; Deafness, autosomal recessive 29, MIM# 614035) PMID:11163249 PMID:20811388
- RUNX1: green, (monoallelic; Platelet disorder, familial, with associated myeloid malignancy, MIM# 601399; Leukemia, acute myeloid, MIM# 601626) PMID:10508512 PMID:11830488
- PKDCC: green, (biallelic; Rhizomelic limb shortening with dysmorphic features, MIM# 618821) PMID:30478137 PMID:19097194
- SCN11A: green, (monoallelic; Neuropathy, hereditary sensory and autonomic, type VII, MIM# 615548; Episodic pain syndrome, familial, 3, MIM# 615552) PMID:24036948 PMID:25118027
- CHD5: green, (monoallelic; Parenti-Mignot neurodevelopmental syndrome MIM#619873) PMID:33944996
- GPR179: green, (biallelic; Night blindness, congenital stationary (complete), 1E, autosomal recessive (MIM#614565)) PMID:22325361
- SETD2: green, (monoallelic; Luscan-Lumish syndrome, MIM#616831; Rabin-Pappas syndrome,MIM# 620155) PMID:29681085 PMID:32710489
- ATPAF2: red, (biallelic)
- MMP15: amber, (biallelic; Cholestasis; Congenital heart disease) PMID:33875846 PMID:36349822
- P4HA2: green, (monoallelic; myopia MONDO:0001384) PMID:25741866
- ALDH1A2: green, (biallelic; Diaphragmatic hernia 4, with cardiovascular defects, MIM# 620025) PMID:33565183 PMID:10192400
- H6PD: green, (biallelic; Cortisone reductase deficiency 1, MIM# 604931) PMID:18628520
- ANKZF1: amber, (biallelic; Infantile-onset inflammatory bowel disease, MONDO:0005265, ANKZF1-related) PMID:28302725
- TMEM67: green, (biallelic; Joubert syndrome 6, MIM# 610688; Meckel syndrome 3, MIM# 607361) PMID:16415887 PMID:17377820
- RAPSN: green, (biallelic; Fetal akinesia deformation sequence 2 (MIM#618388); Myasthenic syndrome, congenital, 11, associated with acetylcholine receptor deficiency (MIM#616326)) PMID:18252226 PMID:19620612
- C4B: amber, (biallelic; susceptibility to autoimmune disease; C4B deficiency MIM#614379) PMID:34764957 PMID:12626442
- EDC3: red, (biallelic; Mental retardation, autosomal recessive 50, MIM#	616460) PMID:29685133 PMID:25701870
- IARS1: green, (biallelic; Growth retardation, impaired intellectual development, hypotonia, and hepatopathy, MIM#617093) PMID:27426735
- STN1: green, (biallelic; Cerebroretinal microangiopathy with calcification and cysts 2, MIM#617341) PMID:27432940 PMID:32627942
- CD4: green, (biallelic; Immunodeficiency 79, MIM# 619238; Absence of CD4+ T cells) PMID:31781092 PMID:33471124
- ACOX1: green, (both monoallelic and biallelic; Peroxisomal acyl-CoA oxidase deficiency, MIM# 264470; Mitchell syndrome, MIM# 618960) PMID:32169171 PMID:17458872
- MT-TA: green, (mitochondrial; Mitochondrial disease (MONDO:0044970), MT-TA-related) PMID:11715067 PMID:17825557
- COA6: green, (biallelic; Mitochondrial complex IV deficiency, nuclear type 13, MIM# 616501; Cardioencephalomyopathy, fatal infantile, MONDO:0014668) PMID:24549041 PMID:25339201
- CHRNE: green, (both monoallelic and biallelic; Myasthenic syndrome, congenital, 4B, fast-channel, 616324; Myasthenic syndrome, congenital, 4C, associated with acetylcholine receptor deficiency, 608931) PMID:8755487 PMID:8957026
- LARGE1: green, (biallelic; Muscular dystrophy-dystroglycanopathy (congenital with brain and eye anomalies), type A6, MIM# 613154; Muscular dystrophy-dystroglycanopathy type B6, MIM# 60884) PMID:12966029 PMID:19067344
- UGT2B17: red, (unknown)
- LTC4S: red, (unknown; Leukotriene C4 synthase deficiency, MIM# 614037)
- NANOS3: amber, (both monoallelic and biallelic; Primary ovarian insufficiency) PMID:25054146 PMID:24091668
- OSGEP: green, (biallelic; Galloway-Mowat syndrome 3, MIM# 617729) PMID:28805828 PMID:28272532
- FHL2: amber, (monoallelic; Cardiomyopathy, MONDO:0004994, FHL2-related) PMID:36854411 PMID:25358972
- IQCE: green, (biallelic; Polydactyly, postaxial, type A7 MIM#617642) PMID:31549751 PMID:28488682
- HBD: green, (monoallelic; Thalassaemia, delta-; Thalassaemia due to Hb Lepore) PMID:27630894 PMID:25490067
- CCDC89: amber, (biallelic; spermatogenic failure MONDO:0004983) PMID:40591933
- B4GALT7: green, (biallelic; Ehlers-Danlos syndrome, spondylodysplastic type, 1, MIM# 130070) PMID:23956117 PMID:24755949
- AKAP10: red, (unknown; {Cardiac conduction defect, susceptibility to} MIM#115080; sudden cardiac arrest MONDO:0007264) PMID:12646697 PMID:17485678
- MKRN3 (makorin ring finger protein 3): green, (monoallelic; Precocious puberty, central, 2, MIM# 615346) PMID:31687022 PMID:31041429
- BSN: green, (both monoallelic and biallelic; Neurodevelopmental disorder (MONDO:0700092), BSN-related)
- ST3GAL5: green, (biallelic; Salt and pepper developmental regression syndrome 609056; GM3 synthase deficiency, MONDO:0018274) PMID:23436467 PMID:22990144
- FGF23: green, (both monoallelic and biallelic; autosomal dominant hypophosphatemic rickets MONDO:0008660; familial hyperphosphatemic tumoral calcinosis/hyperphosphatemic hyperostosis syndrome MONDO:0100251) PMID:11062477 PMID:14966565
- HLA-B (major histocompatibility complex, class I, B): red, (unknown)
- EFCAB7: amber, (biallelic; Polydactyly (MONDO:0021003), EFCAB7-related)
- FITM2: green, (biallelic; Siddiqi syndrome MIM#618635; dystonia) PMID:28067622 PMID:30214770
- TNRC6B: green, (monoallelic; Global developmental delay with speech and behavioural abnormalities, MIM# 619243) PMID:32152250 PMID:28135719
- OTC: green, (x-linked; Ornithine transcarbamylase deficiency - MIM#311250)
- FMN2: green, (biallelic; Intellectual developmental disorder, autosomal recessive 47, MIM#616193) PMID:25480035 PMID:32162566
- TLR3: green, (both monoallelic and biallelic; Immunodeficiency 83, susceptibility to viral infections, MIM# 613002) PMID:17872438 PMID:21911422
- DOCK3: green, (biallelic; Neurodevelopmental disorder with impaired intellectual development, hypotonia, and ataxia, MIM#618292) PMID:28195318 PMID:29130632
- FKBP6: green, (biallelic; Spermatogenic failure 77, MIM# 620103)
- TUBB1: green, (monoallelic; Macrothrombocytopenia, autosomal dominant, TUBB1-related, OMIM #613112; MONDO:0013141) PMID:32757236 PMID:31565851
- CRY1: green, (monoallelic; Attention deficit/hyperactivity disorder (ADHD); Delayed sleep phase disorder (DSPD),)
- RTTN: green, (biallelic; Microcephaly, short stature, and polymicrogyria with seizures, MIM#	614833; microcephalic primordial dwarfism due to RTTN deficiency MONDO:0018764) PMID:30879067
- GGPS1: green, (biallelic; Muscular dystrophy, congenital hearing loss, and ovarian insufficiency syndrome, MIM# 619518; Muscular dystrophy) PMID:32403198
- SLC52A1: amber, (monoallelic; Riboflavin deficiency, 615026) PMID:29122468 PMID:17689999
- RGR: red, (both monoallelic and biallelic; Retinitis pigmentosa 44, MIM# 613769) PMID:10581022 PMID:30347075
- KLHL20: green, (monoallelic; Neurodevelopmental disorder with early-onset seizures, facial dysmorphism, and behavioral abnormalities, MIM# 621390)
- TGM3: amber, (biallelic; Uncombable hair syndrome 2 MIM#617251) PMID:27866708 PMID:26194162
- HPDL: green, (biallelic; Spastic paraplegia-83 (SPG83), MIM#619027; Neurodevelopmental disorder with progressive spasticity and brain white matter abnormalities (NEDSWMA), MIM#619026) PMID:32707086
- EIF3A: green, (monoallelic; Syndromic disease (MONDO:0002254), EIF3A-related) PMID:41033306
- DLG5: green, (biallelic; Yuksel-Vogel-Bauer syndrome, MIM#620703) PMID:32631816
- KCNMB1: red, (unknown; {Hypertension, diastolic, resistance to} 608622)
- SLC30A5: amber, (biallelic; Cardiomyopathy MONDO:0004994, SLC30A5-related; Perinatal lethal cardiomyopathy) PMID:33547425 PMID:12095919
- SLC4A11: green, (both monoallelic and biallelic; Corneal dystrophy, Fuchs endothelial, 4, MIM# 613268; Corneal endothelial dystrophy and perceptive deafness, MIM# 217400)
- BAIAP3: red, (biallelic; Retinitis pigmentosa MONDO:0019200, BAIAP3-related) PMID:40943168
- CD81: green, (biallelic; Immunodeficiency, common variable, 6, MIM# 613496) PMID:20237408 PMID:35849269
- FASLG: green, (biallelic; autoimmune lymphoproliferative syndrome MONDO:0017979) PMID:16627752 PMID:17605793
- CACNA1G: green, (monoallelic; Spinocerebellar ataxia 42, early-onset, severe, with neurodevelopmental deficits, MIM#618087) PMID:29878067
- AARS1: green, (both monoallelic and biallelic; Epileptic encephalopathy, early infantile, 29, MIM# 616339; Charcot-Marie-Tooth disease, axonal, type 2N, MIM# 613287) PMID:31775912 PMID:28493438
- AMBN (ameloblastin): green, (both monoallelic and biallelic; Amelogenesis imperfecta, type IF MIM#616270) PMID:24858907 PMID:26502894
- CCDC28B: amber, (other; {Bardet-Biedl syndrome 1, modifier of}, MIM#209900)
- RNF125: green, (monoallelic; Tenorio syndrome - MIM# 616260) PMID:25196541
- NDUFB7: green, (biallelic; Mitochondrial complex I deficiency nuclear type 39 (MC1DN39), MIM#620135; Congenital lactic acidosis) PMID:33502047 PMID:27626371
- COQ8A: green, (biallelic; Coenzyme Q10 deficiency, primary, 4 MIM#612016) PMID:32337771
- RHCE: green, (biallelic; Rh-null disease, amorph type, MIM# 617970) PMID:9657766 PMID:16271106
- CABP4: green, (biallelic; Cone-rod synaptic disorder, congenital nonprogressive, MIM# 610427) PMID:16960802 PMID:19074807
- NFIX: green, (monoallelic; Sotos syndrome 2 (MIM#614753); Marshall-Smith syndrome, MIM# 602535) PMID:33034087 PMID:29897170
- RIC3: red, (unknown)
- DYNC1I1: green, (monoallelic; Split-hand/split-foot malformation (SHFM) MONDO:0016576, DYNC1I1-related) PMID:22914741 PMID:25231166
- DIS3L2: green, (biallelic; Perlman syndrome MIM# 267000) PMID:22306653 PMID:28328139
- CDH11: green, (both monoallelic and biallelic; Elsahy-Waters syndrome, MIM# 211380; Teebi hypertelorism syndrome) PMID:33811546 PMID:27431290
- ITGA8: green, (biallelic; Renal hypodysplasia/aplasia 1, MIM# 191830) PMID:24439109
- MSTO1: green, (both monoallelic and biallelic; Myopathy, mitochondrial, and ataxia, OMIM:617675; Mitochondrial myopathy-cerebellar ataxia-pigmentary retinopathy syndrome, MONDO:0044714) PMID:28554942 PMID:28544275
- CD59: green, (biallelic; Haemolytic anaemia, CD59-mediated, with or without immune-mediated polyneuropathy, MIM# 612300) PMID:24382084 PMID:23149847
- PLVAP: green, (biallelic; Diarrhoea 10, protein-losing enteropathy type, MIM# 618183) PMID:29875123 PMID:29661969
- KIF21B: green, (monoallelic; Neurodevelopmental disorder MONDO:0700092, KIF21B-related) PMID:32415109
- CUX1 (cut like homeobox 1): green, (monoallelic; Global developmental delay with or without impaired intellectual development, 618330) PMID:25059644 PMID:20510857
- AP1S3: amber, (monoallelic; {Psoriasis 15, pustular, susceptibility to} 616106) PMID:24791904 PMID:27388993
- CRYL1: red, (unknown)
- SHANK3: green, (monoallelic; Phelan-McDermid syndrome	606232; MONDO:0011652) PMID:16284256 PMID:17173049
- RPS6KC1: green, (biallelic; Neurodevelopmental disorder with spasticity, thin corpus callosum, and decreased brain white matter, MIM# 621460) PMID:41130203
- CYP2C19 (cytochrome P450 family 2 subfamily C member 19): red, (other; Voriconazole) PMID:27981572 PMID:26616742
- RPS17: green, (monoallelic; Diamond-Blackfan anaemia 4, MIM# 612527; MONDO:0012924) PMID:17647292 PMID:19061985
- CNNM4: green, (biallelic; Jalili syndrome	217080; amelogenesis imperfecta, cone-rod dystrophy) PMID:30705057
- XYLT2: green, (biallelic; Spondyloocular syndrome MIM# 605822) PMID:26027496 PMID:26987875
- SMO: green, (both monoallelic and biallelic; Microcephaly, congenital heart disease, polydactyly, aganglionosis, Pallister-Hall-like syndrome, MIM#	241800; Curry-Jones syndrome, somatic mosaic 601707) PMID:32413283 PMID:27236920
- HPS1: green, (biallelic; Hermansky-Pudlak syndrome 1, MIM# 203300; MONDO:0008748) PMID:9497254
- RBBP8: green, (biallelic; Jawad syndrome, MIM#251255; Seckel syndrome 2, MIM#606744) PMID:21998596 PMID:34270086
- PLPBP: green, (biallelic; Epilepsy, early-onset, vitamin B6-dependent, MIM#617290) PMID:29689137 PMID:27912044
- RPL8: amber, (monoallelic; Diamond-Blackfan anemia MONDO:0015253) PMID:25424902 PMID:34961992
- SLC34A2: green, (biallelic; Pulmonary alveolar microlithiasis, MIM# 265100) PMID:16960801 PMID:34581165
- AVPR2: green, (x-linked; Diabetes insipidus, nephrogenic 304800; Nephrogenic syndrome of inappropriate antidiuresis 300539) PMID:9127330 PMID:15872203
- ZNF687: green, (monoallelic; Paget disease of bone 6, MIM#616833) PMID:26849110 PMID:29493781
- TTR: green, (monoallelic; Amyloidosis, hereditary, transthyretin-related, MIM #105210; Carpal tunnel syndrome, familial, MIM# 115430) PMID:1570831 PMID:1626570
- DIP2C: green, (monoallelic; Neurodevelopmental disorder (MONDO#0700092), DIP2C-related)
- MPZL2: green, (biallelic; Deafness, autosomal recessive 111, MIM#618145) PMID:29982980 PMID:29961571
- TMEM218: green, (biallelic; Joubert syndrome 39, MIM#619562; retinal dystrophy) PMID:33791682 PMID:25161209
- GMPPB: green, (biallelic; Myopathy caused by variation in GMPPB MONDO:0700084; Muscular dystrophy-dystroglycanopathy (congenital with brain and eye anomalies), type A, 14 (MIM# 615350))
- PGM2L1: green, (biallelic; severe developmental and speech delay, dysmorphic facial features, ear anomalies, high arched palate, strabismus, hypotonia, and keratosis pilaris) PMID:33979636
- MED27: green, (biallelic; Neurodevelopmental disorder with spasticity, cataracts, and cerebellar hypoplasia, MIM# 619286) PMID:33443317
- DCX: green, (x-linked; Lissencephaly, X-linked, MIM# 300067; Subcortical laminal heterotopia, X-linked 300067) PMID:10915612 PMID:9489699
- CPOX: green, (both monoallelic and biallelic; Coproporphyria, MIM#121300; Harderoporphyria, MIM#121300) PMID:30828546 PMID:28349448
- MITF: green, (both monoallelic and biallelic; COMMAD syndrome, MIM# 617306; Tietz albinism-deafness syndrome, MIM# 103500) PMID:27889061 PMID:32541011
- FBLN1: red, (both monoallelic and biallelic; Synpolydactyly, 3/3'4, associated with metacarpal and metatarsal synostoses MIM#608180) PMID:11836357 PMID:24084572
- KIF5C: green, (monoallelic; Cortical dysplasia, complex, with other brain malformations 2, MIM# 615282) PMID:23603762 PMID:23033978
- RAB33B: green, (biallelic; Smith-McCort dysplasia 2 (MIM#615222)) PMID:22652534 PMID:28127940
- SMAD1: red, (monoallelic; Pulmonary arterial hypertension MONDO:0015924, SMAD1-related) PMID:21898662 PMID:23478097
- NR1H4: green, (biallelic; Cholestasis, progressive familial intrahepatic, 5, MIM# 617049) PMID:26888176 PMID:32443034
- GIGYF1: green, (monoallelic; Autism spectrum disorder (MONDO:0005258), GIGYF1-related) PMID:33057194 PMID:35917186
- RASGRP2: green, (biallelic; Bleeding disorder, platelet-type, 18 (MIM#615888)) PMID:28762304 PMID:27663674
- SLC3A1 (solute carrier family 3 member 1): green, (both monoallelic and biallelic; Cystinuria, MIM# 220100) PMID:25964309
- PRKG2: green, (biallelic; Acromesomelic dysplasia 4, MIM# 619636; Spondylometaphyseal dysplasia, Pagnamenta type, MIM# 619638) PMID:33106379 PMID:34782440
- MYBBP1A: green, (biallelic; Hydrops fetalis, MONDO:0015193, MYBBP1A-related) PMID:39191491 PMID:28425981
- ZMYM3: green, (x-linked; Intellectual developmental disorder, X-linked 112, MIM# 301111) PMID:36586412 PMID:24721225
- COX10: green, (biallelic; Mitochondrial complex IV deficiency, nuclear type 3, MIM# 619046) PMID:10767350 PMID:12928484
- PLCB3: red, (biallelic; Spondylometaphyseal dysplasia with corneal dystrophy, MIM#	618961) PMID:29122926
- LARP1: green, (monoallelic; Neurodevelopmental disorder; MONDO:0700092) PMID:39182167
- CLCN6: green, (monoallelic; Neurodegeneration, childhood-onset, hypotonia, respiratory insufficiency and brain imaging abnormalities, MIM# 619173; Neurodegeneration) PMID:25794116 PMID:21107136
- FBP2: amber, (monoallelic; Leukodystrophy, childhood-onset, remitting, MIM# 619864) PMID:33977262
- TUB: green, (biallelic; inherited retinal dystrophy - MONDO:0019118, TUB-related) PMID:24375934 PMID:28852204
- PCYT1A: green, (biallelic; Spondylometaphyseal dysplasia with cone-rod dystrophy, MIM# 608940; Lipodystrophy, congenital generalized, type 5, MIM# 620680) PMID:24387990 PMID:24387991
- UROD: green, (both monoallelic and biallelic (but biallelic mutations cause a more severe disease form); Porphyria cutanea tarda; Porphyria, hepatoerythropoietic (MIM#176100)) PMID:23545314 PMID:30514647
- KRT32: green, (monoallelic; loose anagen syndrome MONDO:0010908; Pityriasis rubra pilaris MONDO:0100017) PMID:40814173 PMID:39048559
- JPH3: amber, (both monoallelic and biallelic; Neurodevelopmental disorder, MONDO:0700092, JPH3-related; Intellectual disability) PMID:33824468 PMID:36273396
- AVPR1A: red, (monoallelic; Autism spectrum disorder MONDO:0005258) PMID:24924430
- HSP90B2P: red, (unknown)
- MAB21L1: green, (biallelic; Cerebellar, ocular, craniofacial, and genital syndrome	#MIM 618479) PMID:30487245
- MAPK8: amber, (monoallelic; Chronic mucocutaneous candidiasis; Connective tissue disorders) PMID:31784499
- NDUFA8: amber, (biallelic; Mitochondrial complex I deficiency, nuclear type 37, MIM# 619272; Developmental delay) PMID:32385911 PMID:33153867
- COX11: green, (biallelic; Mitochondrial disease (MONDO:0044970), COX11-related) PMID:36030551
- IKBKE: amber, (monoallelic; Encephalitis, acute, infection-induced, susceptibility to, MONDO:0800174, IKBKE-related) PMID:37937644
- GDF5: green, (both monoallelic and biallelic (but biallelic mutations cause a more severe disease form); Brachydactyly MONDO:0021004, GDF5-related; Acromelic dysplasia MONDO:0019695, GDF5-related) PMID:33333243
- ANK2: green, (monoallelic; Long QT syndrome 4, MIM# 600919; Complex neurodevelopmental disorder, MONDO:0100038) PMID:31983240 PMID:22542183
- FOXC2: green, (monoallelic; Lymphoedema-distichiasis syndrome, MIM# 153400) PMID:11078474 PMID:11694548
- TUBGCP4: green, (biallelic; Microcephaly and chorioretinopathy, autosomal recessive, 3, MIM# 616335) PMID:25817018 PMID:32270730
- SNX27: green, (biallelic; Neurodevelopmental disorder MONDO:0700092, SNX27-related) PMID:25894286 PMID:31721175
- DNASE1L3: green, (biallelic; Systemic lupus erythematosus 16 - MIM#614420) PMID:30008451 PMID:22019780
- PLP1: green, (x-linked; Pelizaeus-Merzbacher disease MIM#312080; Spastic paraplegia 2, X-linked MIM#312920) PMID:20301361
- TBPL2: green, (biallelic; Inherited oocyte maturation defect, MONDO:0014769, TBPL2-related) PMID:37804378 PMID:33966269
- DPY19L2: green, (biallelic; Spermatogenic failure 9 - MIM#613958) PMID:21397063 PMID:22653751
- TUBA1A: green, (monoallelic; Lissencephaly 3, MIM# 611603; Congenital fibrosis of the extraocular muscles, AD) PMID:30677308 PMID:21403111
- CFHR4: red, (unknown)
- KIF4A: green, (x-linked; Intellectual developmental disorder, X-linked 100 MIM#300923; Taurodontism, microdontia, and dens invaginatus MIM#313490) PMID:24812067 PMID:34346154
- TXNRD2: green, (biallelic; Glucocorticoid deficiency 5 (GCCD5), MIM#617825; MONDO:0040502) PMID:24601690 PMID:21247928
- SCN1B: green, (both monoallelic and biallelic; Developmental and epileptic encephalopathy (MONDO:0100062); generalized epilepsy with febrile seizures plus (MONDO:0018214)) PMID:19710327 PMID:28218389
- TAOK2: green, (both monoallelic and biallelic; neurodevelopmental disorder, MONDO:0700092, TAOK2-related; Generalized verrucosis) PMID:28385331 PMID:29467497
- TMEM126A: green, (biallelic; Optic atrophy 7, MIM# 612989; MONDO:0013069) PMID:19327736 PMID:20405026
- GTPBP3: green, (biallelic; Combined oxidative phosphorylation deficiency 23 MIM#616198) PMID:34276756 PMID:25434004
- POLH: green, (biallelic; Xeroderma pigmentosum, variant type, MIM# 278750; MONDO:0010214) PMID:10385124 PMID:10398605
- RUBCN (rubicon autophagy regulator): green, (biallelic; Spinocerebellar ataxia, autosomal recessive 15, MIM#615705) PMID:20826435 PMID:30237576
- CLN6: green, (biallelic; Ceroid lipofuscinosis, neuronal, 6, MIM# 601780; Ceroid lipofuscinosis, neuronal, Kufs type, adult onset, MIM# 204300) PMID:11791207 PMID:11727201
- EPM2A: green, (biallelic; Lafora disease MONDO:0009697) PMID:9771710 PMID:9931343
- C1GALT1C1 (C1GALT1 specific chaperone 1): green, (x-linked; Tn polyagglutination syndrome, somatic MIM#300622; atypical haemolytic-uremic syndrome MONDO#0016244, C1GALT1C1-related) PMID:18537974 PMID:16251947
- TRIM63: green, (biallelic; Cardiomyopathy, familial hypertrophic, 31, MIM# 621270) PMID:30681346 PMID:32451364
- MTCL1 (microtubule crosslinking factor 1): green, (biallelic; slowly progressive cerebellar ataxia; mild intellectual disability) PMID:30548255 PMID:28283581
- HS3ST6: red, (monoallelic; Hereditary angioedema-8 (HAE8), MIM#619367) PMID:33508266
- KMT5B: green, (monoallelic; Intellectual developmental disorder, autosomal dominant 51 MIM# 617788)
- HPS5: green, (biallelic; Hermansky-Pudlak syndrome 5 (MIM#614074)) PMID:28296950 PMID:32725903
- FZD3: red, (unknown)
- PCARE: green, (biallelic; Retinitis pigmentosa 54, MIM# 613428) PMID:20398886 PMID:20398884
- PUF60: green, (monoallelic; Verheij syndrome, MIM#	615583)
- TGFB1 (transforming growth factor beta 1): green, (both monoallelic and biallelic; Inflammatory bowel disease, immunodeficiency, and encephalopathy MIM# 618213; Camurati-Engelmann disease, MIM# 131300) PMID:29483653 PMID:10973241
- GLI1: green, (both monoallelic and biallelic; Postaxial polydactyly MONDO:0020927, GLI1-related; Polydactyly, postaxial, type A8 MIM#618123) PMID:34721536 PMID:31621941
- PLD4: green, (biallelic; Systemic lupus erythematosus 18, MIM# 621369)
- MYLK3: amber, (both monoallelic and biallelic; Dilated cardiomyopathy) PMID:29235529 PMID:31244672
- PIDD1: green, (biallelic; Intellectual developmental disorder, autosomal recessive 75, with neuropsychiatric features and variant lissencephaly, MIM# 619827) PMID:28397838 PMID:29302074
- ERCC4: green, (biallelic; Fanconi anemia, complementation group Q, MIM# 615272; MONDO:0014108) PMID:23623386 PMID:8797827
- SLC24A4: green, (biallelic; Amelogenesis imperfecta, type IIA5, MIM# 615887) PMID:23375655 PMID:24621671
- PPP1CB: green, (monoallelic; Noonan syndrome-like disorder with loose anagen hair 2, OMIM # 617506) PMID:32476286 PMID:28211982
- SMARCE1: green, (monoallelic; Coffin-Siris syndrome 5, MIM# 616938; {Meningioma, familial, susceptibility to}	607174) PMID:23377182 PMID:22426308
- WIPI2: green, (biallelic; Intellectual developmental disorder with short stature and variable skeletal anomalies	618453) PMID:30968111 PMID:34557665
- UFC1: green, (biallelic; Neurodevelopmental disorder with spasticity and poor growth (MIM#618076)) PMID:29868776 PMID:30552426
- ZNF407: amber, (both monoallelic and biallelic; SIMHA syndrome, MIM# 619557; Global developmental delay) PMID:24907849 PMID:32737394
- F11: green, (both monoallelic and biallelic (but biallelic mutations cause a more severe disease form); Factor XI deficiency, autosomal dominant 612416; Factor XI deficiency, autosomal recessive, MIM#612416) PMID:18446632 PMID:15026311
- CD40LG: green, (x-linked; Immunodeficiency, X-linked, with hyper-IgM MIM# 308230; Severe opportunistic infections (recurrent), idiopathic neutropaenia) PMID:7679801 PMID:7679206
- PPP2R5E: red, (monoallelic; Mendelian neurodevelopmental disorder MONDO:0100500)
- CYBC1: green, (biallelic; Chronic granulomatous disease 5, autosomal recessive, MIM#	618935) PMID:30361506 PMID:30312704
- ABCC9: green, (both monoallelic and biallelic; Hypertrichotic osteochondrodysplasia, MIM# 239850; Cantu syndrome) PMID:31575858 PMID:22610116
- EZR: red, (biallelic; Congenital enteropathy, MONDO:0009173) PMID:40137958
- IQUB (IQ motif and ubiquitin domain containing): amber, (biallelic; Spermatogenic failure, MONDO:0004983, IQUB-related) PMID:39849482 PMID:36355624
- SLC46A1: green, (biallelic; Folate malabsorption, hereditary, MIM# 229050) PMID:17446347 PMID:17129779
- SLC18A2: green, (biallelic; Parkinsonism-dystonia, infantile, 2, MIM#	618049) PMID:23363473 PMID:31240161
- AGXT2: red, (biallelic; beta-aminoisobutyric acid, urinary excretion of MONDO:0008860) PMID:21572414
- TKT: amber, (biallelic; Short stature, developmental delay, and congenital heart defects; OMIM #617044) PMID:27259054
- HIVEP2 (HIVEP zinc finger 2): green, (monoallelic; Mental retardation, autosomal dominant 43 MIM#616977) PMID:26153216 PMID:27003583
- PSPH: green, (biallelic; Phosphoserine phosphatase deficiency MIM#614023; Disorders of serine, glycine or glycerate metabolism) PMID:14673469 PMID:25080166
- CRB1: green, (both monoallelic and biallelic; Leber congenital amaurosis 8 MIM#613835; Pigmented paravenous chorioretinal atrophy MIM#172870) PMID:30285347 PMID:32922261
- LRP4: green, (biallelic; Cenani-Lenz syndactyly syndrome (MIM#212780); Myasthenic syndrome, congenital, 17, MIM# 616304) PMID:23636941 PMID:23664847
- NCKAP1: green, (monoallelic; Neurodevelopmental disorder (MONDO#0700092) , NCKAP1-related) PMID:33157009
- BET1: amber, (biallelic; Muscular dystrophy, congenital, with rapid progression, MIM# 254100) PMID:34779586
- ARFGEF2: green, (biallelic; Periventricular heterotopia with microcephaly (MIM#608097)) PMID:25160555 PMID:26126837
- KCND2 (potassium voltage-gated channel subfamily D member 2): green, (monoallelic; Neurodevelopmental disorder MONDO:0700092, KCND2-related) PMID:24501278 PMID:16934482
- PLS1: green, (monoallelic; Deafness, autosomal dominant 76, MIM# 618787) PMID:31397523 PMID:31432506
- UBAP1: green, (monoallelic; Childhood-onset hereditary spastic paraplegia; Spastic paraplegia 80, autosomal dominant 618418) PMID:31203368 PMID:31696996
- YARS2: green, (biallelic; Myopathy, lactic acidosis, and sideroblastic anaemia 2 MIM# 613561; sideroblastic anaemia) PMID:24430573 PMID:24344687
- PERP: green, (both monoallelic and biallelic; Olmsted syndrome 2, MIM# 619208; Erythrokeratodermia variabilis et progressiva 7, MIM# 619209) PMID:31898316 PMID:30321533
- COL6A3: green, (both monoallelic and biallelic (but biallelic mutations cause a more severe disease form); Bethlem myopathy 1 MIM#158810; Dystonia 27 MIM#616411) PMID:20301676 PMID:26004199
- FAM161A: green, (biallelic; retinitis pigmentosa 28 MONDO:0011630) PMID:20705278 PMID:20705279
- IL10RB: green, (biallelic; Inflammatory bowel disease 25, early onset, autosomal recessive, MIM# 612567) PMID:19890111 PMID:21519361
- NPNT: green, (biallelic; Renal agenesis, MONDO:0018470, NPNT-related) PMID:35246978 PMID:34049960
- NRAP: green, (biallelic; Dilated cardiomyopathy) PMID:33534821 PMID:30384889
- SLC27A3 (solute carrier family 27 member 3): red, (biallelic; Inherited neurodegenerative disorder, MONDO:0024237, SLC27A3-related)
- RPS15A: red, (monoallelic; Diamond-Blackfan anemia 20, MIM# 618313) PMID:27909223
- HSD3B2: green, (biallelic; Adrenal hyperplasia, congenital, due to 3-beta-hydroxysteroid dehydrogenase 2 deficiency, MIM# 201810) PMID:1363812 PMID:18252794
- GYG1: green, (biallelic; Polyglucosan body myopathy 2, MIM# 616199; Glycogen storage disease XV , MIM# 613507) PMID:32905144 PMID:31791869
- TNFSF13: red, (biallelic; Hypogammaglobulinaemia, MONDO:0015977, TNSF13-related) PMID:32298700
- MT-TD: green, (mitochondrial; Mitochondrial disease (MONDO:0044970), MT-TD-related) PMID:9811342 PMID:10488907
- CLDN1: green, (biallelic; Ichthyosis, leukocyte vacuoles, alopecia, and sclerosing cholangitis MIM#607626) PMID:12164927 PMID:11889141
- MYO3A (myosin IIIA): green, (both monoallelic and biallelic; Deafness, autosomal recessive 30, MIM# 607101; Deafness, autosomal dominant 90, MIM# 620722) PMID:21165622 PMID:26754646
- DLK1 (delta like non-canonical Notch ligand 1): green, (monoallelic; central precocious puberty, MONDO:0019165) PMID:28324015 PMID:30462238
- TNFSF11: green, (biallelic; Osteopetrosis, autosomal recessive 2, MIM# 259710) PMID:17632511 PMID:32048120
- TPO: green, (biallelic; Thyroid dyshormonogenesis 2A, MIM# 274500) PMID:8027236 PMID:10084596
- KCNJ1: green, (biallelic; Bartter syndrome, type 2, 241200) PMID:28630040 PMID:8841184
- KMT2C: green, (monoallelic; Kleefstra syndrome 2, MIM#617768; Neurodevelopmental disorder, MONDO:0700092, KMT2C-related) PMID:39013459
- AKT2: green, (monoallelic; Hypoinsulinemic hypoglycemia and body hemihypertrophy, MONDO:0009416; AKT2-related familial partial lipodystrophy MONDO:0019192) PMID:24285683 PMID:21979934
- ITSN1: green, (both monoallelic and biallelic; Nephrotic syndrome; Neurodevelopmental disorder MONDO:0700092, ITSN1-related) PMID:29773874
- FUZ: green, (biallelic; {Neural tube defects, susceptibility to}	MIM#182940; craniosynostosis, FUZ-related MONDO#0015469) PMID:21840926 PMID:38702430
- NECTIN1: green, (biallelic; Cleft lip/palate-ectodermal dysplasia syndrome MIM#225060; Zlotogora-Ogur syndrome) PMID:25913853 PMID:10932188
- SLC38A6: red, (monoallelic; essential tremor MONDO:0003233) PMID:40931016
- RASGRP1: green, (biallelic; Immunodeficiency 64 (MIM#618534)) PMID:30030704 PMID:29155103
- GNAI3: green, (monoallelic; Auriculocondylar syndrome 1, OMIM #602483) PMID:22560091
- GRHL3: green, (monoallelic; Van der Woude syndrome 2 MIM#606713) PMID:24360809 PMID:29500247
- KLHL9: amber, (monoallelic; distal myopathy MONDO:0018949) PMID:20554658 PMID:40818927
- SCLT1: green, (biallelic; Orofaciodigital syndrome type IX; Senior-Loken syndrome) PMID:32253632 PMID:28486600
- SYN3: red, (unknown)
- ADAMTS3: green, (biallelic; Hennekam lymphangiectasia-lymphedema syndrome 3 (618154)) PMID:28985353 PMID:30450763
- RFX7: green, (monoallelic; Intellectual developmental disorder, autosomal dominant 71, with behavioral abnormalities, MIM# 620330) PMID:33658631
- HCK: amber, (monoallelic; Autoinflammation with pulmonary and cutaneous vasculitis, MIM#620296) PMID:34536415
- ATG9A: red, (biallelic; Autophagy-associated immune dysregulation and hyperplasia) PMID:35838483
- SLIT3 (slit guidance ligand 3): amber, (biallelic; Congenital diaphragmatic hernia MONDO:0005711, SLIT3-related) PMID:33933663
- SLC30A2: green, (monoallelic; Zinc deficiency, transient neonatal , MIM#608118) PMID:17065149 PMID:22733820
- CTNNA1: green, (monoallelic; Macular dystrophy, butterfly-shaped pigmentary, 2, MIM# 608970; Familial exudative vitreoretinopathy MONDO#0019516, CTNNA1-related) PMID:26691986 PMID:33497368
- TLR5: red, (unknown)
